PMC4820104-pone.0152929.s014.docx-0-MYC MYC
Homo sapiens, Enrichr library Rummagene transcription factors

Study: PMC4820104
Set type: gene sets mined from supplementary tables of open-access papers
Resource: https://rummagene.com/

Genes (25):
- ARID5B (AT-rich interaction domain 5B)
- BMAL1 (basic helix-loop-helix ARNT like 1)
- CXXC1 (CXXC finger protein 1)
- ESR1 (estrogen receptor 1)
- FOXM1 (forkhead box M1)
- FOXO4 (forkhead box O4)
- GATA3 (GATA binding protein 3)
- H2AC4 (H2A clustered histone 4)
- H2AC8 (H2A clustered histone 8)
- HNF1A (HNF1 homeobox A)
- JUN (Jun proto-oncogene, AP-1 transcription factor subunit)
- MAX (MYC associated transcriptional regulator X)
- MSH2 (mutS homolog 2)
- MSH6 (mutS homolog 6)
- NFAT5 (nuclear factor of activated T cells 5)
- PAX3 (paired box 3)
- RFC1 (replication factor C subunit 1)
- RUNX1 (RUNX family transcription factor 1)
- SOX9 (SRY-box transcription factor 9)
- TET2 (tet methylcytosine dioxygenase 2)
- TP53 (tumor protein p53)
- TP63 (tumor protein p63)
- USF1 (upstream transcription factor 1)
- VWF (von Willebrand factor)
- WT1 (WT1 transcription factor)
